Organism: Rattus norvegicus
Source: Gene Ontology annotations
Aspect: biological process
Evidence codes: IEA electronic annotation; ISO sequence orthology

Genes annotated directly (3):
- Celsr1 (cadherin, EGF LAG seven-pass G-type receptor 1): acts upstream of or within, ISO
- Foxf2 (forkhead box F2): acts upstream of or within, ISO
- Pafah1b1 (platelet-activating factor acetylhydrolase 1b, regulatory subunit 1): involved in, IEA; ISO

Further genes annotated to more specific terms (2):
- Cthrc1 (collagen triple helix repeat containing 1)
- Vangl2 (VANGL planar cell polarity protein 2)

GO term: establishment of planar polarity of embryonic epithelium
Coordinated organization of groups of cells in the plane of an embryonic epithelium, such that they all orient to similar coordinates.
Identifier: GO:0042249
Parent terms: is a establishment of planar polarity
Child terms with annotated genes: establishment of planar polarity involved in neural tube closure (2)
